# vesicle fusion with Golgi apparatus

Organism: Macaca mulatta
Source: Gene Ontology annotations
Aspect: biological process
Evidence codes: IBA biological aspect of ancestor; IEA electronic annotation

The joining of the lipid bilayer membrane around a vesicle to the lipid bilayer membrane around the Golgi.

Genes annotated directly (1):
- USO1 (USO1 vesicle transport factor): involved in, IEA

Genes annotated directly: involved in, IBA (7):
BET1, SEC22B, VAMP7, VTI1A, VTI1B, YIPF4, YIPF5

Identifier: GO:0048280
Parent terms: is a vesicle fusion; is a Golgi organization; part of Golgi vesicle transport
